Platanus x hispanica: curated Gene Ontology annotations
Source: UniProt-GOA
Evidence codes: IDA direct assay; IEP expression pattern

pectin catabolic process (biological process, GO:0045490)
- plaa2 (Exopolygalacturonase): involved in, IDA PMID:15208603

pollen development (biological process, GO:0009555)
- Q8GT41 (Putative invertase inhibitor): involved in, IEP
- plaa2: involved in, IEP

pollen germination (biological process, GO:0009846)
- Q8GT41: involved in, IEP
- plaa2: involved in, IEP

pollen tube development (biological process, GO:0048868)
- plaa2: involved in, IEP

IgE binding (molecular function, GO:0019863)
- plaa2: enables, IDA PMID:15208603

galacturan 1,4-alpha-galacturonidase activity (molecular function, GO:0047911)
- plaa2: enables, IDA PMID:15208603

Golgi apparatus (cellular component, GO:0005794)
- plaa2: located in, IDA

endoplasmic reticulum (cellular component, GO:0005783)
- Q8GT41: located in, IDA
- plaa2: located in, IDA

extracellular region (cellular component, GO:0005576)
- Q8GT41: located in, IDA
- plaa2: located in, IDA

pollen wall (cellular component, GO:0043667)
- Q8GT41: located in, IDA
- plaa2: located in, IDA

vesicle (cellular component, GO:0031982)
- plaa2: located in, IDA
